Compound: amoxicillin
Species: Homo sapiens
Database: DSigDB
Evidence: PubChem bioassay activity

Targets (3):
- PSIP1 (PC4 and SRSF1 interacting protein 1)
- POLK (DNA polymerase kappa): Potency 50.1187 uM
- POLH (DNA polymerase eta): Potency 37.933 uM
